# latent autoimmune diabetes in adults

Organism: Rattus norvegicus
Source: Rat Genome Database disease ontology annotations
Evidence codes: ISO sequence orthology

A type 1 diabetes mellitus that is characterized by a less intensive autoimmune process, highly variable β-cell destruction, different degrees of insulin resistance and heterogeneous titre and pattern of islet autoantibody, sharing features with both type 1 and type 2 diabetes mellitus.

Genes annotated directly (1):
- Ctla4 (cytotoxic T-lymphocyte-associated protein 4): ISO PMID:12021137

Identifier: DOID:0080846
Synonyms: diabetes mellitus type 1.5; LADA; LADA, latent autoimmune diabetes in adults; latent autoimmune diabetes of adults; type 1.5 diabetes
Parent terms: is a type 1 diabetes mellitus
